Disease: Liver Cirrhosis
Species: Homo sapiens
Database: Comparative Toxicogenomics Database
Identifier: MESH:D008103

Marker or mechanism genes (126):
- GC (GC vitamin D binding protein): PMID 24381012
- MIR503 (microRNA 503): PMID 22363424
- SERPINH1 (serpin family H member 1): PMID 24321339
- ARNT (aryl hydrocarbon receptor nuclear translocator): PMID 22271822
- FBN1 (fibrillin 1): PMID 26396155
- SPARC (secreted protein acidic and cysteine rich): PMID 23408952
- LUM (lumican): PMID 26396155
- MIR302C (microRNA 302c): PMID 22363424
- CXCL14 (C-X-C motif chemokine ligand 14): PMID 33069761
- CNR2 (cannabinoid receptor 2): PMID 15765409
- CTNNB1 (catenin beta 1): PMID 21047994
- NPC1 (NPC intracellular cholesterol transporter 1): PMID 22216111
- MICAL2 (microtubule associated monooxygenase, calponin and LIM domain containing 2): PMID 32659284
- HIF1A (hypoxia inducible factor 1 subunit alpha): PMID 36126797
- LGALS1 (galectin 1): PMID 26396155
- TGFBR1 (transforming growth factor beta receptor 1): PMID 28560358
- ANKS6 (ankyrin repeat and sterile alpha motif domain containing 6): PMID 23793029
- MIR885 (microRNA 885): PMID 27738331
- PTEN (phosphatase and tensin homolog): PMID 26023714
- SLC30A10 (solute carrier family 30 member 10): PMID 22926781
- MIR942 (microRNA 942): PMID 30097701
- SLC13A4 (solute carrier family 13 member 4): PMID 25226513
- FLT1 (fms related receptor tyrosine kinase 1): PMID 11981751
- CP (ceruloplasmin): PMID 25226513, 26396155
- REN (renin): PMID 15613622
- SLC17A2 (solute carrier family 17 member 2): PMID 25226513
- IGF1 (insulin like growth factor 1): PMID 38685136
- ABCB4 (ATP binding cassette subfamily B member 4): PMID 18221819, 8698195
- CYP27A1 (cytochrome P450 family 27 subfamily A member 1): PMID 24381012
- MIR153: PMID 22363424
- SOD2 (superoxide dismutase 2): PMID 32659284
- PCOLCE (procollagen C-endopeptidase enhancer): PMID 26396155
- C1QB (complement C1q B chain): PMID 26396155
- KLF5 (KLF transcription factor 5): PMID 33549628
- UNC93B1 (unc-93B1 regulator of TLR signaling): PMID 25226513
- ALAD (aminolevulinate dehydratase): PMID 25226513
- FGFR2 (fibroblast growth factor receptor 2): PMID 17692400
- SPP1 (secreted phosphoprotein 1): PMID 16221502
- MKI67 (marker of proliferation Ki-67): PMID 39716576
- NPPA (natriuretic peptide A): PMID 15613622
- COMMD1 (copper metabolism domain containing 1): PMID 17919502
- LOX (lysyl oxidase): PMID 26396155
- FOCAD (focadhesin): PMID 35864190
- IGFBP2 (insulin like growth factor binding protein 2): PMID 26396155
- LAMC2 (laminin subunit gamma 2): PMID 26396155
- GPR137B-PS: PMID 33069761
- CD9 (CD9 molecule): PMID 26396155
- A2M (alpha-2-macroglobulin): PMID 26396155
- CYP4A11 (cytochrome P450 family 4 subfamily A member 11): PMID 36368619
- COL1A1 (collagen type I alpha 1 chain): PMID 21863215, 24239723, 24321339, 26396155, 32659284
- MIR29A (microRNA 29a): PMID 38685136
- MIR764 (microRNA 764): PMID 22363424
- SLC22A8 (solute carrier family 22 member 8): PMID 25226513
- FGF7 (fibroblast growth factor 7): PMID 17692400
- LDLR (low density lipoprotein receptor): PMID 36108984
- IL6 (interleukin 6): PMID 12830005, 38685136
- ACTA2 (actin alpha 2, smooth muscle): PMID 24239723, 24321339, 30097701, 32659284
- TGFB1 (transforming growth factor beta 1): PMID 21037076, 35101388, 36368619, 38685136, 38714084
- F5 (coagulation factor V): PMID 18485088
- CYP2R1 (cytochrome P450 family 2 subfamily R member 1): PMID 24381012
- MIR376C (microRNA 376c): PMID 22363424
- MIR875 (microRNA 875): PMID 31617598
- IDO2 (indoleamine 2,3-dioxygenase 2): PMID 32289347
- PVT1 (Pvt1 oncogene): PMID 38685136
- F3 (coagulation factor III, tissue factor): PMID 10216089
- CCN2 (cellular communication network factor 2): PMID 16652398, 17657819, 26396155
- MIR215 (microRNA 215): PMID 22363424
- TNF (tumor necrosis factor): PMID 38685136
- DHCR7 (7-dehydrocholesterol reductase): PMID 24381012
- PLOD2 (procollagen-lysine,2-oxoglutarate 5-dioxygenase 2): PMID 26396155
- PEMT (phosphatidylethanolamine N-methyltransferase): PMID 29416063
- VIM (vimentin): PMID 25226513, 26396155, 32659284
- VEGFB (vascular endothelial growth factor B): PMID 39716576
- AHR (aryl hydrocarbon receptor): PMID 29416063
- SMAD3 (SMAD family member 3): PMID 21605584
- THBS1 (thrombospondin 1): PMID 18407596
- LGALS3BP (galectin 3 binding protein): PMID 26396155
- CNR1 (cannabinoid receptor 1): PMID 11433348, 21863215
- MIR30C2 (microRNA 30c-2): PMID 22363424
- COL5A2 (collagen type V alpha 2 chain): PMID 26396155
- ALB (albumin): PMID 17977396, 21851314
- TMEM67 (transmembrane protein 67): PMID 19508969
- CYP1A2 (cytochrome P450 family 1 subfamily A member 2): PMID 27565560
- CDH1 (cadherin 1): PMID 32659284
- CYBA (cytochrome b-245 alpha chain): PMID 25226513
- SERPINA6 (serpin family A member 6): PMID 25226513
- ATP7B (ATPase copper transporting beta): PMID 25134866
- MMP2 (matrix metallopeptidase 2): PMID 15763341, 26396155
- CCL2 (C-C motif chemokine ligand 2): PMID 20697377
- ATM (ATM serine/threonine kinase): PMID 36526012
- TNFRSF1B (TNF receptor superfamily member 1B): PMID 20353583
- CHRM3 (cholinergic receptor muscarinic 3): PMID 20197374
- CD14 (CD14 molecule): PMID 20353583
- NFE2L2 (NFE2 like bZIP transcription factor 2): PMID 23793039, 39938575
- ATG5 (autophagy related 5): PMID 33549628
- SERPING1 (serpin family G member 1): PMID 26396155
- OBP3: PMID 25226513
- BAMBI (BMP and activin membrane bound inhibitor): PMID 30097701
- HSD11B2 (hydroxysteroid 11-beta dehydrogenase 2): PMID 15199296
- AGT (angiotensinogen): PMID 15613622
- SERPINA1 (serpin family A member 1): PMID 20511674, 25579632, 3485248
- SLC22A30: PMID 25226513
- ADRA1A (adrenoceptor alpha 1A): PMID 16782692
- VTN (vitronectin): PMID 26396155
- P2RX7 (purinergic receptor P2X 7): PMID 32721574
- PLAU (plasminogen activator, urokinase): PMID 18481824, 26396155
- IGFBP1 (insulin like growth factor binding protein 1): PMID 26396155
- JUND (JunD proto-oncogene, AP-1 transcription factor subunit): PMID 17133482
- TRPM7 (transient receptor potential cation channel subfamily M member 7): PMID 25150141
- VEGFA (vascular endothelial growth factor A): PMID 11981751
- MIR30B (microRNA 30b): PMID 22363424
- TAGLN2 (transgelin 2): PMID 25226513
- ARRB1 (arrestin beta 1): PMID 26396155
- RGN (regucalcin): PMID 25226513
- F2R (coagulation factor II thrombin receptor): PMID 21037076
- MIR29C (microRNA 29c): PMID 22363424
- FOXO3 (forkhead box O3): PMID 33372984
- COL1A2 (collagen type I alpha 2 chain): PMID 26396155
- F2 (coagulation factor II, thrombin): PMID 10216089
- SHC1 (SHC adaptor protein 1): PMID 32659284
- COL3A1 (collagen type III alpha 1 chain): PMID 11167689, 15787813, 16679477, 1880254, 2566230
- POSTN (periostin): PMID 32344006
- FGF15: PMID 28673684
- LOXL1 (lysyl oxidase like 1): PMID 30097701
- HDAC2 (histone deacetylase 2): PMID 27396813
- MIR30C-1: PMID 22363424

Therapeutic target genes (17):
- STAT1 (signal transducer and activator of transcription 1): PMID 17133483
- MRTFA (myocardin related transcription factor A): PMID 33779332
- METTL3 (methyltransferase 3, N6-adenosine-methyltransferase complex catalytic subunit): PMID 37236586
- TUG1 (taurine up-regulated 1): PMID 37582412
- MIR345 (microRNA 345): PMID 36126797
- HGF (hepatocyte growth factor): PMID 17097021
- CXCL15: PMID 15763341
- NFE2L2 (NFE2 like bZIP transcription factor 2): PMID 23793039, 39938575
- KRT8 (keratin 8): PMID 20538000
- MIR203A (microRNA 203a): PMID 32659284
- IFNA1 (interferon alpha 1): PMID 18665156
- FGF2 (fibroblast growth factor 2): PMID 17093919
- KRT18 (keratin 18): PMID 20538000
- PLAU (plasminogen activator, urokinase): PMID 18481824, 26396155
- MGLL (monoglyceride lipase): PMID 30301768
- TFAM (transcription factor A, mitochondrial): PMID 38241915
- ARRB2 (arrestin beta 2): PMID 39197505
